Organism: Homo sapiens
Source: Harmonizome
curated annotations of genes with biological processes

CKB, CKM, CKMT1A, CKMT2 (phosphagen biosynthetic process; The chemical reactions and pathways resulting in the formation of phosphagen, any of a group of guanidine phosphates that occur in muscle and can be used to regenerate ATP from ADP during muscular contraction. (Gene Ontology, GO_0042396))
WNT7B (trachea cartilage morphogenesis; The process in which the anatomical structures of cartilage in the trachea are generated and organized. (Gene Ontology, GO_0060535))
KIF3B, NDE1, NDEL1, NUP62 (mitotic centrosome separation; Separation of duplicated centrosome components at the beginning of mitosis. The centriole pair within each centrosome becomes part of a separate microtubule organizing center that nucleates a radial array of microtubules called an aster. The two asters move to opposite sides of the nucleus to form the two poles of the mitotic spindle. (Gene Ontology, GO_0007100))
ARIH1, HERC5 (PKR/eIFalpha signaling)
XPR1 (cellular response to phosphate starvation; Any process that results in a change in state or activity of a cell (in terms of movement, secretion, enzyme production, gene expression, etc.) as a result of deprivation of phosphate. (Gene Ontology, GO_0016036))
GEN1, XRCC3 (resolution of mitotic recombination intermediates; The cleavage and rejoining of intermediates, mitotic recombination to produce two intact molecules in which genetic material has been exchanged. (Gene Ontology, GO_0071140))
MAD1L1, MAD2L1BP, PRAP1 (deactivation of mitotic spindle assembly checkpoint)
TANK (positive regulation of ubiquitin-specific protease activity; Any process that activates or increases the frequency, rate or extent of ubiquitin-specific protease (deubiquitinase) activity. (Gene Ontology, GO_2000158))
RHBG, RHCG, SLC12A2, SLC9A4 (transepithelial ammonium transport; The directed movement of ammonium ions from one side of an epithelium to the other. (Gene Ontology, GO_0070634))
BCL11A, EP300, JMJD6 (negative regulation of protein oligomerization; Any process that stops, prevents, or reduces the frequency, rate or extent of protein oligomerization. (Gene Ontology, GO_0032460))
RPS6KA1 (regulation of hepatic stellate cell activation; Any process that modulates the frequency, rate or extent of hepatic stellate cell activation. (Gene Ontology, GO_2000489))
CR1, DDRGK1, IL10, IL2, XBP1 (regulation of plasma cell differentiation; Any process that modulates the frequency, rate or extent of plasma cell differentiation. (Gene Ontology, GO_1900098))
DGUOK (dAMP salvage)
EPX (regulation of erythrocyte apoptotic process; Any process that modulates the frequency, rate or extent of erythrocyte apoptotic process. (Gene Ontology, GO_1902250))
NUDT15, NUDT16, SAMHD1 (purine deoxyribonucleoside triphosphate catabolic process; The chemical reactions and pathways resulting in the breakdown of purine deoxyribonucleoside triphosphate, a compound consisting of a purine base linked to a deoxyribose sugar esterified with triphosphate on the sugar. (Gene Ontology, GO_0009217))
AKT1, CLN3, PRSS37, RNF139, TFR2 (regulation of protein maturation)
CDK1 (pronuclear fusion; The merging of two pronuclei in a fertilized egg to fuse and produce a single zygotic genome. (Gene Ontology, GO_0007344))
CDYL (regulation of peptidyl-lysine crotonylation)
NMT1, NMT2, PPM1A, PPM1B (N-terminal protein myristoylation; The covalent attachment of a myristoyl group to the N-terminal amino acid residue of a protein. (Gene Ontology, GO_0006499))
BMP2, GPC3 (cell proliferation involved in mesonephros development; The multiplication or reproduction of cells, resulting in the expansion of the population in the mesonephros. (Gene Ontology, GO_0061209))
EOMES, NANOG, POU5F1, SOX17, SOX2 (endodermal cell fate specification; The cell fate determination process that results in a cell becoming capable of differentiating autonomously into an endoderm cell in an environment that is neutral with respect to the developmental pathway; upon specification, the cell fate can be reversed. (Gene Ontology, GO_0001714))
GPNMB (positive regulation of testosterone secretion; Any process that activates or increases the frequency, rate or extent of testosterone secretion. (Gene Ontology, GO_2000845))
CERT1, PLEKHA8, SGPP1 (ER to Golgi ceramide transport; The directed movement of a ceramide from the endoplasmic reticulum (ER) to the Golgi. Ceramides are a class of lipid composed of sphingosine linked to a fatty acid. (Gene Ontology, GO_0035621))
SLC15A1, SLC15A2, SLC15A3, SLC15A4 (dipeptide import across plasma membrane)
LGALS8 (lymphatic endothelial cell migration)
BMP2, CHP2, MTMR9, ROCK1, SRC (positive regulation of dephosphorylation; Any process that activates or increases the frequency, rate or extent of removal of phosphate groups from a molecule. (Gene Ontology, GO_0035306))
NFIB (lung secretory cell differentiation; The process in which a relatively unspecialized cell acquires specialized features of a lung secretory cell. A lung secretory cell is a specialized epithelial cell of the lung that contains large secretory granules in its apical part. (Gene Ontology, GO_0061140))
NLGN1, SLC4A8, SYT1 (positive regulation of synaptic vesicle exocytosis; Any process that activates or increases the frequency, rate or extent of synaptic vesicle exocytosis. (Gene Ontology, GO_2000302))
AKR1C1, AKR1C2, AKR1C3, AKR1C4 (cellular response to jasmonic acid stimulus; Any process that results in a change in state or activity of a cell (in terms of movement, secretion, enzyme production, gene expression, etc.) as a result of a jasmonic acid stimulus. (Gene Ontology, GO_0071395))
DUT (dUTP metabolic process; The chemical reactions and pathways involving dUTP, deoxyuridine (5'-)triphosphate. (Gene Ontology, GO_0046080))

Collection: GO Biological Process Annotations 2025
